Organism: Homo sapiens
Source: LncTarD

Positively regulated targets (1):
- GAS5 (growth arrest specific 5): Prostate cancer, apoptosis process(+);cell proliferation(-);; PMID 31423164

Regulator (lncRNA or gene): miR-145 (microRNA 145)
